Organism: Homo sapiens
Source: DisGeNET, all sources
Class: Mental or Behavioral Dysfunction

Score below 0.1, mostly text-mined (9):
IGF1, TCN1, TNFSF12, TNFSF10, ADIPOQ, RETN, LXN, AGMAT, TNFSF12-TNFSF13

Disease: Manic episode
UMLS: C0349208
